ABplaaaaapa
Caenorhabditis elegans, WormBase anatomy annotations

embryonic cell

Identifier: WBbt:0006172
Parent terms: is a apoptotic cell; is a embryonic cell

Genes expressed here (4):
- egl-18 (Putative transcription factor egl-18): WBPaper00004833
- elt-6 (Transcription factor elt-6): WBPaper00004833
- hcp-3 (Histone H3-like centromeric protein hcp-3): uncertain, WBPaper00005281
- ten-1 (EGF-like domain-containing protein;Teneurin-1;Tox-GHH domain-containing protein): WBPaper00025239
